# basaloid

Organism: Homo sapiens
Source: Harmonizome dataset GeneRIF Biological Term Annotations
Set type: biological term
Association: gene-biological term associations from literature-supported statements describing functions of genes
Measurement: association by literature curation

Genes (18):
- ANG (angiogenin)
- CDH1 (cadherin 1)
- CDKN2A (cyclin dependent kinase inhibitor 2A)
- CTNNB1 (catenin beta 1)
- EGFR (epidermal growth factor receptor)
- FHIT (fragile histidine triad diadenosine triphosphatase)
- KRT14 (keratin 14)
- KRT17 (keratin 17)
- KRT5 (keratin 5)
- NEWENTRY
- PHLDA1 (pleckstrin homology like domain family A member 1)
- PIP (prolactin induced protein)
- POU5F1 (POU class 5 homeobox 1)
- SFRP2 (secreted frizzled related protein 2)
- SHH (sonic hedgehog signaling molecule)
- TP53 (tumor protein p53)
- TP63 (tumor protein p63)
- WWOX (WW domain containing oxidoreductase)
